GO term: face development
Species: Xenopus tropicalis
Database: Gene Ontology annotations
Description: The biological process whose specific outcome is the progression of a face from an initial condition to its mature state. The face is the ventral division of the head.
Identifier: GO:0060324
Parent terms: is a animal gross anatomical part developmental process; part of head development
Aspect: biological process
Evidence codes: IEA electronic annotation

Genes annotated directly (1):
- ankrd11 (ankyrin repeat domain 11): acts upstream of or within, IEA
